GO term: ribonucleoside triphosphate phosphatase activity
Species: Schizosaccharomyces pombe
Database: Gene Ontology annotations
Description: Catalysis of the reaction: a ribonucleoside triphosphate + H2O = a ribonucleoside diphosphate + H+ + phosphate.
Identifier: GO:0017111
Synonyms: NTPase activity
Parent terms: is a pyrophosphatase activity
Child terms with annotated genes: GTPase activity (79); ATP hydrolysis activity (268)
Aspect: molecular function
Further genes annotated only to more specific terms: 344
Evidence codes: IBA biological aspect of ancestor

Genes annotated directly (3):
- gda1 (guanosine diphosphatase): enables, IBA
- npp1 (nucleotide pyrophosphatase): enables, IBA
- ynd1 (apyrase): enables, IBA
